Gene list: PMC10117161-hmg-2022-ce-00614 Hernandez Supp Table 1 ddac303.xlsx-Gene lists-Matrisome Down In iBMEC 77
Species: Homo sapiens
Database: Enrichr library Rummagene signatures
Study: PMC10117161
Set type: gene sets mined from supplementary tables of open-access papers
Resource: https://rummagene.com/

Labelled down (76):
- ADAM12 (ADAM metallopeptidase domain 12)
- ADAM8 (ADAM metallopeptidase domain 8)
- ANXA11 (annexin A11)
- C1QL2 (complement C1q like 2)
- C1QL3 (complement C1q like 3)
- C1QTNF1 (C1q and TNF related 1)
- C1QTNF6 (C1q and TNF related 6)
- CCBE1 (collagen and calcium binding EGF domains 1)
- CCL2 (C-C motif chemokine ligand 2)
- COL4A5 (collagen type IV alpha 5 chain)
- COLEC12 (collectin subfamily member 12)
- CSF1 (colony stimulating factor 1)
- EBI3 (Epstein-Barr virus induced 3)
- EFEMP1 (EGF-like fibulin extracellular matrix protein 1)
- EGF (epidermal growth factor)
- FGF2 (fibroblast growth factor 2)
- FST (follistatin)
- GAS6 (growth arrest specific 6)
- GDF11 (growth differentiation factor 11)
- GDF15 (growth differentiation factor 15)
- GPC3 (glypican 3)
- GPC4 (glypican 4)
- HAPLN1 (hyaluronan and proteoglycan link protein 1)
- HPSE (heparanase)
- IGF2 (insulin like growth factor 2)
- IGFBP4 (insulin like growth factor binding protein 4)
- IGFBPL1 (insulin like growth factor binding protein like 1)
- IL16 (interleukin 16)
- LAMA1 (laminin subunit alpha 1)
- LEFTY1 (left-right determination factor 1)
- LGALS3 (galectin 3)
- LGALS8 (galectin 8)
- LGI2 (leucine rich repeat LGI family member 2)
- LGI4 (leucine rich repeat LGI family member 4)
- MASP1 (MBL associated serine protease 1)
- MFAP5 (microfibril associated protein 5)
- MMRN2 (multimerin 2)
- MUC16 (mucin 16, cell surface associated)
- MUC19 (mucin 19, oligomeric (gene/pseudogene))
- MUC3A (mucin 3A, cell surface associated)
- MUC3B (mucin 3B, cell surface associated)
- NID2 (nidogen 2)
- NPNT (nephronectin)
- PGF (placental growth factor)
- PIK3IP1 (phosphoinositide-3-kinase interacting protein 1)
- PLAU (plasminogen activator, urokinase)
- S100A10 (S100 calcium binding protein A10)
- S100A11 (S100 calcium binding protein A11)
- S100A13 (S100 calcium binding protein A13)
- S100A16 (S100 calcium binding protein A16)
- S100A3 (S100 calcium binding protein A3)
- S100A4 (S100 calcium binding protein A4)
- S100A6 (S100 calcium binding protein A6)
- S100A7 (S100 calcium binding protein A7)
- S100A7A (S100 calcium binding protein A7A)
- S100A7P3 (S100 calcium binding protein A7 pseudogene 3)
- SDC1 (syndecan 1)
- SEMA7A (semaphorin 7A (JohnMiltonHagen blood group))
- SERPINA1 (serpin family A member 1)
- SERPINA5 (serpin family A member 5)
- SERPINB1 (serpin family B member 1)
- SERPINE1 (serpin family E member 1)
- SERPINF2 (serpin family F member 2)
- SERPING1 (serpin family G member 1)
- SMOC1 (SPARC related modular calcium binding 1)
- SMOC2 (SPARC related modular calcium binding 2)
- SPP1 (secreted phosphoprotein 1)
- SRPX2 (sushi repeat containing protein X-linked 2)
- TGM4 (transglutaminase 4)
- TNFSF9 (TNF superfamily member 9)
- TNXA (tenascin XA (pseudogene))
- TNXB (tenascin XB)
- VCAN (versican)
- VWCE (von Willebrand factor C and EGF domains)
- VWDE (von Willebrand factor D and EGF domains)
- WNT7A (Wnt family member 7A)
